GO term: release of matrix enzymes from mitochondria
Species: Homo sapiens
Database: Gene Ontology annotations
Description: The process in which enzymes, such as aspartate aminotransferase, are enabled to move from the mitochondrial matrix into the cytosol, as part of the apoptotic process.
Identifier: GO:0032976
Parent terms: is a apoptotic mitochondrial changes
Aspect: biological process
Evidence codes: IDA direct assay

Genes annotated directly (1):
- BAX (BCL2 associated X, apoptosis regulator): involved in, IDA PMID:9843949
